Organism: Mus musculus
Source: Enrichr library ENCODE Histone Modifications 2015
Set type: genes marked by a histone modification in a cell type, from ChIP-seq
Resource: http://genome.ucsc.edu/ENCODE/downloads.html

Genes (1999):
0610043K17Rik, 1700001K19Rik, 1700003E16Rik, 1700003F12Rik, 1700007F19Rik, 1700007J10Rik, 1700016H13Rik, 1700019E08Rik, 1700020M21Rik, 1700022E09Rik, 1700023C21Rik, 1700025M24Rik, 1700031P21Rik, 1700034J05Rik, 1700045H11Rik, 1700045I19RIK, 1700051A21Rik, 1700052I22Rik, 1700065J18Rik, 1700066B17Rik, 1700067G17Rik, 1700120K04Rik, 1810006J02Rik, 2210414B05Rik, 2310002L09Rik,
2310020H05Rik, 2310040G24Rik, 2310043O21Rik, 2310069B03Rik, 2410137M14Rik, 2610316D01Rik, 2700070H01Rik, 2810442N19Rik, 2900041M22Rik, 4632428C04Rik, 4833412C05Rik, 4833439L19Rik, 4930412C18Rik, 4930414N06Rik, 4930417O13Rik, 4930417O22Rik, 4930425K10Rik, 4930444P10Rik, 4930447K03Rik, 4930449E01Rik, 4930449E18Rik, 4930452A19Rik, 4930509K18Rik, 4930515B02Rik, 4930522O17Rik,
4930525G20Rik, 4930544D05Rik, 4930546K05Rik, 4930547E14Rik, 4930550C14Rik, 4930564D02Rik, 4930567H12Rik, 4930592I03Rik, 4930593A02Rik, 4931406H21Rik, 4933405L10Rik, 4933417D19Rik, 4933417G07Rik, 4933422A05Rik, 4933430H16Rik, 4933431E20Rik, 5031425F14Rik, 5033406O09Rik, 5730420D15Rik, 5730455P16Rik, 5730488B01Rik, 5830416I19Rik, 5830428M24Rik, 6530411M01Rik, 6720483E21Rik,
8030442B05Rik, 9030404E10Rik, 9030612E09Rik, 9130015A21Rik, 9330182O14Rik, 9530080O11Rik, A230070E04Rik, A330009N23Rik, A330040F15Rik, A330041J22Rik, A430093F15Rik, A730085K08Rik, A930003A15Rik, AA415398, Aar2, Abca2, Abca7, Abcb1a, Abcc2, Abcg3, Abl2, Abraxas2, Acads, Acoxl, Acp3,
Acta2, Actl10, Actl6b, Actn3, Actrt3, Acvr1c, Acvrl1, Acy3, Acyp2, Adam1b, Adam3, Adamts12, Adamts8, Adar, Adcy10, Adcy7, Adgre4, Adgrf1, Adgrl4, Adipor2, AF529169, Afap1, Afap1l1, Agbl3, Agrp,
Ahctf1, Ahcy, AI317395, AI429214, AI450353, AI464131, AI504432, AI661453, Aicda, Prg3, Aipl1, Aire, AK129341, Ak7, Akain1, Akap19, Akr1b7, Akr1b8, Akt3, Aktip, Aldh1a2, Aldh1b1, Aldh1l2, Aldoc, Alkal1,
Alkbh3os1, Alox15, Alox8, Aloxe3, Altre, Ambp, Amer2, Amer3, Amigo3, Ampd3, Angpt1, Angpt4, Ankef1, Ankrd24, Ankrd33b, Ankrd35, Ankrd55, Ankrd6, Ankrd63, Ankub1, Anxa11, Aox1, Aox4, Ap1s3, Apbb1,
Api5, Apold1, Aqp3, Aqp8, Arg1, Arglu1, Arhgap15os, Arhgap27os3, Arhgef17, Arhgef26, Arhgef3, Arhgef37, Arhgef39, Arhgef4, Armcx1, Armcx6, Armh1, Arsa, Arsi, Arsj, Art2a, Art3, Art5, Artn, Arx,
As3mt, Asb10, Asb15, Aspa, Asphd1, Asprv1, Atcayos, Ate1, Atoh8, Atp12a, Atp5mf, Atp5pb, Atp6v0d2, Atp8b5, Auts2, AW112010, AW551984, Axl, AY512915, Azgp1, B230216N24Rik, B3gnt5, B3gnt7, B3gnt9, B4galt1,
Baiap2l1, Bank1, Barhl1, Barhl2, Batf, Batf2, BB283400, BB557941, Bbs2, BC021614, BC030476, BC035044, BC039771, BC049715, BC051142, BC051537, BC051628, BC055111, BC061194, BC068157, BC068281, BC089491, BC096441, BC125332, Bcam,
Bcdin3d, Bcl11a, Bcl2l15, Bcl6b, Bcor, Bdnf, Bend6, Bhlha15, Bhlhe22, Bloc1s2, Bmp6, Bnipl, Borcs7, Bpi, Bpifb5, Bscl2, Btbd16, Btbd8, Btc, Btn2a2, C030034L19Rik, C130050O18Rik, C130074G19Rik, C1ql2, C1qtnf1,
C1qtnf12, C1qtnf2, C1qtnf4, C1s1, C2cd4a, C330018D20Rik, C4b, C530044C16Rik, C5ar2, C77370, Ca13, Cacna1c, Cacna1g, Cacnb3, Calca, Cald1, Calhm5, Calr4, Cand2, Card10, Card11, Card14, Card6, Card9, Caskin2,
Casp1, Catsperd, Catsperz, Cavin3, Cbln3, Cbs, Ccbe1, Ccdc102a, Ccdc121rt3, Ccdc13, Ccdc142, Ccdc146, Ccdc162, Ccdc166, Ccdc17, Ccdc180, Ccdc186, Ccdc32, Ccdc39, Ccdc71l, Ccdc74a, Ccdc8, Ccdc91, Ccdc92, Ccdc9b,
Ccl22, Ccl5, Ccl9, Ccm2l, Ccn1, Ccnjl, Ccnq, Ccr1, Ccr3, Ccsap, Cd109, Cd164l2, Cd177, Cd1d2, Cd200r4, Cd207, Cd209a, Cd22, Cd244a, Cd276, Cd300lg, Cd38, Cd46, Cd63, Cd70,
Cd79b, Cd82, Cd84, Cda, Cdc37, Cdc42ep5, Cdc50b, Cdh5, Cdk15, Ceacam19, Cebpe, Celf6, Cep112, Cep170, Cep290, Cercam, Cers3, Cfap100, Cfap157, Cfap206, Cfap276, Cfap43, Cfap44, Cfap53, Cfap69,
Cfap74, Cfap91, Cfb, Chchd10, Chchd6, Chd9, Chdh, Chgb, Chic1, Chmp3, Chrnb1, Chrnb2, Chst13, Chst14, Cideb, Cidec, Cilp2, Cimap1c, Cimip3, Cimip5, Ckmt1, Clcn2, Clcn7, Cldn11, Clec1a,
Clec1b, Clec4a4, Clec4b1, Clic5, Clic6, Clstn3, Clu, Cnih2, Cnih3, Cnksr1, Cnn2, Cnot7, Cnr2, Cntd1, Coa3, Cog2, Col14a1, Col4a1, Col4a2, Comp, Cops7b, Corin, Cpe, Cped1, Cpne5,
Cpne7, Cpq, Cpt1c, Crb3, Creb3l1, Crip2, Crip3, Crls1, Crppa, Crym, Csf1, Csf3, Csnk2a2, Csrnp1, Csrp2, Cst7, Ctf1, Cthrc1, Ctla2a, Ctnna3, Ctnnb1, Ctps2, Ctrc, Ctrcos, Ctse,
Ctsg, Ctsh, Ctss, Ctxn2, Cul7, Cxcl10, Cxcl11, Cxcl16, Cxcr2, Cyb5r2, Cybrd1, Cyc1, Cyfip1, Cygb, Ahrr, Cyp2d22, Cyp4f17, Cyp7b1, Cys1, Cysltr2, D030025P21Rik, D330050G23Rik, D430020J02Rik, D5Ertd605e, D630041G03Rik,
D6Ertd527e, D930032P07Rik, Dapk2, Dclk1, Dcp1b, Dcstamp, Ddah1, Ddah2, Ddr1, Ddx18, Ddx25, Ddx43, Cr2, Defb26, Dennd1c, Dennd2b, Depp1, Derl3, Dgkq, Dhcr7, Dhrs9, Hrh2, Diras1, Disp2, Dkkl1,
Dleu7, Dlk2, Dll3, Dll4, Dlx1, Dlx2, Dlx4, Dmc1, Dmrta2, Dmwd, Dnaaf11, Dnaaf3, Dnah1, Dnah7a, Dnah7b, Dnaja4, Dnajc28, Dnajc7, Dnali1, Dnase1l3, Dnm1, Gpt, Dpm3, Dpp10, Dpp4,
Dpy19l3, Drc10, Drc2, Dtd1, Dtx1, Dtx2, Dtx3, Duoxa2, Dydc1, Dync2h1, Dynlrb2, Dysf, E030011O05Rik, E030013I19Rik, E030044B06Rik, E130018N17Rik, E130112N10Rik, E130215H24Rik, E230025N22Rik, Ebf2, Ebp, Eci3, Ecscr, Ect2l, Eddm3b,
Edn2, Ednrb, Eef1akmt2, Efcab12, Efemp2, Efhb, Efhc1, Efhd1, Efna4, Efna5, Efnb2, Efr3b, Egf, Ehf, Lbp, Eif3g, Elane, Elapor1, Ell3, Elovl3, Elovl4, Elovl7, Emb, Emp2, En1,
En2, Enho, Enkur, Eno2, Enpp2, Enthd1, Entpd2, Entpd4, Eomes, Epha1, Epha3, Epha7, Ephx3, Eps8l1, Epsti1, Erbb3, Erich6, Esam, Esr2, Esrp1, Esrp2, Esx1, Esyt3, Ethe1, Evi5,
Exoc3l4, Exoc6b, Exosc3, Exph5, F2rl1, F2rl2, F2rl3, F3, F5, F630206G17Rik, F730035M05Rik, F8, F9, Fabp7, Fabp9, Faf2, Fam131a, Fam151b, Fam162b, Fam171a2, Fam186b, Fam204a, Fam20a, Fam221b, Fam222a,
Fam234b, Fam237b, Fam89a, Fam91a1, Fancl, Farp1, Fastkd1, Faxc, Fbll1, Fbln5, Fbxl13, Fbxl16, Fbxl17, Fbxo6, Fbxw8, Fcgr4, Fcna, Fcrl2, Fcrl5, Fcrlb, Fer, Fgf15, Fgf2, Fgf20, Fgfbp3,
Fgfr4, Fgl2, Fhit, Fhl5, Fhod3, Filip1l, Fip1l1, Fkbp11, Flacc1, Flot2, Flrt2, Flt1, Flywch2, Fmo5, Fn1, Fn3k, Fnd3c2, Fndc3c1, Fnta, Folr2, Foxb2, Foxd1, Foxe3, Fpr2, Frmpd1,
Fstl1, Ftdc2, Fth1, Fuom, Furin, Fut4, Fut7, Rufy3, Fzd3, Fzd8, G0s2, G630025P09Rik, Gabra1, Gad2, Gale, Galnt1, Galnt6, Galntl5, Gapvd1, Garem1, Garin1b, Gata3un, Gbgt1, Gbp11, Gbp2,
Gbp3, Gbp6, Gca, Gcfc2, Gcgr, Gcm2, Gcn1, Gcnt2, Gdap10, Gdap1l1, Gdf9, Gdi1, Gdnf, Gdpd2, Gem, Gfi1b, Gfpt2, Ggnbp1, Galt, Gid8, Gimap1, Gimap6, Gimap9, Gipc2, Gipc3,
Gja3, Glb1l2, Glrp1, Glt1d1, Glt8d2, Glyat, Gm10364, Gm10510, Gm10790, Gm10791, Gm11545, Gm11747, Gm11762, Gm11837, Gm12250, Gm12409, Gm13031, Gm13546, Gm14858, Gm15612, Gm15708, Gm16325, Gm16548, Gm16551, Gm16677,
Gm16793, Gm16853, Gm16938, Gm17455, Gm17745, Gm17762, Gm19299, Gm19466, Gm19619, Gm1965, Gm19705, Gm19897, Gm266, Gm4598, Gm4847, Gm5111, Gm5122, Gm5148, Gm5150, Gm5176, Gm5177, Gm5431, Gm5441, Gm5512, Gm5547,
Gm5801, Gm6034, Gm6116, Gm6936, Gm805, Gm826, Gm8883, Gm9767, Gm9961, Gmfg, Gmppa, Gnat2, Gnaz, Gnb3, Gne, Gng11, Gng13, Gng3, Gng8, Gnmt, Golga4, Golga5, Gp1ba, Gp6, Gp9,
Gpd2, Gpr119, Gpr132, Gpr141, Gpr153, Gpr156, Gpr34, Gpr37, Gpr55, Gpr75, Gpr85, Gprc5a, Gramd4, Grap2, Greb1, Grem1, Grhl3, Grhpr, Grin1, Grin2c, Grin2d, Gsta3, Gsta4, Gstk1, Gstm5,
Gstp1, Gstt2, Gtf2a1l, Gtf2ird1, Gtpbp8, H2-Aa, H2-DMb1, H2-Ea, H2-M2, H2-Oa, H2-T24, H2bc27, Haao, Hacd1, Hapln4, Havcr2, Hcar2, Hck, Hcn3, Hdac10, Hddc3, Heatr9, Hdc, Hectd3, Herc3,
Hes1, Hes5, Hes7, Hgd, Hhat, Hhip, Hid1, Hivep3, Hmx3, Hoga1, Hook1, Hoxa11, Hoxa3, Hoxb4, Hoxb7, Hoxc10, Hoxc9, Hp, Hprt1, Hs3st3a1, Hsd11b2, Hspa12b, Hspb6, Hspb9, Htr2a,
Htr2b, Htr4, Hvcn1, Hyal1, I730030J21Rik, I830077J02Rik, Iars2, Ica1, Icam2, Idh2, Ier5, Ifi27l2a, Ifit1, Ifit1bl2, Ifit2, Ifitm10, Ifitm5, Ifnb1, Ifnlr1, Igdcc3, Ikzf3, Il12b, Il15ra, Il17rb, Il18bp,
Il18r1, Il1a, Il1r1, Il1r2, Il1rn, Il20rb, Il22ra2, Il27, Il27ra, Il2ra, Il33, Ildr1, Ilkap, Ina, Inpp1, Inpp5e, Inpp5j, Insm1, Insm2, Ints15, Iqcf1, Iqsec3, Irag1, Irak1, Irf7,
Irgc, Isg15, Isl1, Ism1, Itga2b, Itga8, Itgam, Itgb8, Itih1, Itih5, Itpripl1, Jakmip1, Jhy, Kank3, Katna1, Kazald1, Kbtbd12, Kcna2, Kcna7, Kcnd1, Kcnh3, Kcnh4, Kcnh6, Kcnh7, Kcnj10,
Kcnj6, Kcnk10, Kcnk12, Kcnk5, Kcnn1, Kcnn4, Kcnq1, Kcnrg, Kcnu1, Kctd12b, Kctd16, Kctd19, Kctd4, Kdelr3, Kdf1, Kdm6b, Kif13b, Kif19a, Kif5c, Kif6, Kifc2, Klc2, Klhdc2, Klhl11, Klhl23,
Klhl30, Klhl41, Klk1b11, Klk1b7-ps, Klk8, Klra17, Klrb1-ps1, Klrb1c, Mafa, Klri1, Klri2, Knstrn, Kpna7, Krabd3, Kremen2, Krt222, Krtap12-21, Kynu, Lair1, Lama5, Lamc2, Lamtor5, Large2, Larp6, Lars2,
Lax1, Lctl, Ldaf1, Ldhb, Lgals12, Lgals8, Lhfpl5, Lhx1, Lhx1os, Lhx2, Lhx8, Lhx9, Lilra6, Limch1, Limk2, Lipg, Liph, Lipt1, Lix1, Llgl2, Lmo7, Lmod3, Lmtk3, Lncbate10, LOC666331,
Loxl3, Lpar3, Lpar5, Lrfn2, Lrg1, Lrguk, Lrrc10, Lrrc17, Lrrc23, Lrrc24, Lrrc32, Lrrc34, Lrrc36, Lrrc39, Lrrc4, Lrrc7, Lrrc75b, Lrrc9, Lrrcc1, Lrrn4cl, Lsr, Ltb4r1, Ltbp1, Ltbp2, Ltf,
Ly75, Lynx1, Lypd6b, Lyve1, Lyz1, Lyzl4, Mab21l2, Mab21l3, Macrod2, Maged2, Mamdc2, Mansc1, Map1a, Map1b, Map1lc3a, Map2k6, Map6, Map9, Mapda, Mapk11, Mapk12, Mapk3, Mapk8ip2, Marchf4, Matcap2,
Matk, Matn2, Mc1r, Mcam, Mchr1, Mcidas, Mdfi, Mdfic, Mdh1b, Med10, Med24, Mef2b, Megf10, Mesd, Met, Mfsd2a, Mga, Mical3, Mier2, Miga1, Mill2, Mindy4, Mir100hg, Mir124a-1, Mir125a,
Mir129-2, Mir130b, Mir141, Mir145a, Mir148a, Mir148b, Mir149, Mir152, Mir155, Mir15b, Mir16-2, Mir17hg, Mir181a-2, Mir1895, Mir1900, Mir192, Mir1931, Mir1934, Mir194-2, Mir1942, Mir1967, Mir1982, Mir1983, Mir202, Mir210,
Mir22, Mir23a, Mir24-1, Mir27a, Mir290a, Mir293, Mir294, Mir295, Mir29c, Mir3064, Mir3074-1, Mir3083, Mir3093, Mir3095, Mir33, Mir345, Mir34c, Mir351, Mir421, Mir425, Mir449c, Mir5098, Mir511, Mir5129, Mir677,
Mir688, Mir700, Mir718, Mir761, Mir763, Mir92-1, Mirt1, Mks1, Mlana, Mllt10, Mlph, Atr, Mmp10, Mmp13, Mmp1a, Mmp2, Mmp28, Mmp7, Mmp8, Mnmip1, Morc3, Morf4l1, Morn5, Moxd1, Mpp2,
Mpp4, Mpv17l, Mrc2, Mrgbp, Mrgpre, Mroh2a, Mrpl23, Mrps21, Mrps22, Mrps33, Mrps9, Ms4a4c, Ms4a8a, Msl3l2, Msx1, Msx3, Mtfr1, Mtif3, Mtus2, Muc1, Mustn1, Mvb12b, Mx1, Mxd3, Myadm,
Myadml2, Mybpc1, Mybphl, Mycbpap, Myh14, Myl6b, Mylpf, Myo1g, Myo1h, Myo5b, Myo5c, Myo7a, Myom1, Myrf, Myzap, Naprt, Nasp, Nbas, Nbea, Ncald, Nccrp1, Ndrg4, Ndufa13, Ndufb10, Ndufs4,
Nectin4, Nedd9, Nefh, Nefm, Neil1, Nek6, Nelfb, Nes, Neu3, Neurl1b, Neurod1, Neurog3, Nfe2, Nfic, Nherf2, Nhlrc1, Nhsl1, Niban1, Nid2, Nif3l1, Ninl, Nipal1, Nipal4, Nkd2, Nkx1-2,
Nkx6-1, Nle1, Nlrp12, Nlrp1a, Nlrp1c-ps, Nme4, Nmnat2, Nnat, Nol12, Nol3, Notch4, Noxa1, Npas2, Npdc1, Npepl1, Npw, Npy, Nr1h4, Nrap, Nrg2, Nrg4, Nrip3, Nsd2, Nsf, Nt5c2,
Ntn4, Ntrk1, Nudt17, Nupr1, Nwd1, Nxph4, Oas1g, Oas2, Oas3, Oasl2, Ocel1, Ociad2, Oit3, Olfml2a, Olfml3, Olig2, Olr1, Ooep, Ophn1, Or10aa1, Or10g1b, Or13a1, Or2ag2b, Or4c123, Or51r1,
Or5v1, Or6b2b, Or8b3b, Or8b55, Or8g2, Or8g37, Or9a7, Orm2, Oscar, Osr2, Otos, Ovol1, Ovol2, Oxtr, P2rx1, P2rx6, P2ry14, P4ha2, Pacrg, Pacsin1, Pacsin3, Pak6, Pank4, Papln, Paqr5,
Parp3, Patj, Pax6, Pcbp3, Pcdh1, Pcdh10, Pcdh17, Pcdhac1, Pcdhb1, Pclo, Pcmtd2, Pcolce, Pcolce2, Pcsk4, Pctp, Pdcd1lg2, Pde5a, Pde9a, Pdgfc, Pdgfrb, Pdia5, Pdlim3, Pdxk-ps, Pdzrn3, Pecam1,
Perm1, Perp, Pf4, Pgap6, Pgbd1, Pgcka1, Pggt1b, Pglyrp1, Pgm5, Phc1, Phgr1, Phlda2, Phyhipl, Pi16, Pianp, Pidd1, Pierce1, Pik3ip1, Pin1rt1, Pinlyp, Pip4k2c, Pip5k1b, Pip5kl1, Pipox, Pira1,
Pira6, Pitpnm1, Pitx3, Pkd1l3, Pkn3, Pla1a, Pla2g1b, Pla2g2e, Pla2g4e, Pla2g4f, Pla2g5, Plaat5, Plat, Platr8, Plb1, Plbd1, Plcb2, Plcd1, Plcl1, Pldi, Plek2, Plekhh1, Plekhs1, Plin1, Plin5,
Pllp, Plpp2, Plppr5, Plscr4, Plvap, Plxnb1, Pm20d1, Pnma2, Pnp2, Pom121l2, Pon3, Pop5, Ppargc1a, Ppbp, Ppfia3, Ppil2, Ppip5k1, Ppl, Ppm1j, Ppp1r13l, Ppp1r16b, Ppp1r26, Ppp1r3b, Ppp1r3c, Ppp1r3e,
Ppp4r2, Prdm9, Mbp, Prg4, Prickle3, Prkcg, Prkcq, Pkd2, Prkd3, Prnd, Prob1, Proca1, Procr, Prokr1, Prr7, Prrg1, Prrg2, Prrt1, Prrx2, Prss16, Prss29, Prss46, Prtn3, Prune2, Psd,
Psmb4, Pter, Ptger2, Pgf, Ptgfr, Ptgr1, Ptgs1, Ptgs2os, Ptpn13, Ptpn5, Ptprn2, Ptprs, Purg, Pycard, Pygm, Pyurf, Qprt, Qrfpr, Rab29, Rab37, Rab38, Rab3b, Rab40b, Rabac1, Rabep2, Rac3,
Rad51ap2, Rad51c, Ramp1, Rapgefl1, Rarg, Rarres1, Rasgrp1, Rasl10a, Rasl12, Rassf9, Rbakdn, Rbm41, Rbmx2, Rcbtb1, Rcbtb2, Rcor2, Rdh5, Rdx, Rem2, Renbp, Rflnb, Rftn2, Rfx4, Rfx5, Rfx6,
Rgcc, Rhbdl3, Rhoj, Rhot2, Rhov, Rhpn1, Ribc2, Rin2, Ripk3, Rlbp1, Rnase1, Rnase10, Rnase11, Rnase12, Rnase2a, Rnaseh2c, Rnf151, Rnf182, Rnf183, Rnf207, Rnf25, Rnf39, Rnf43, Rorb, Rpp25,
Rpp30, Rps24, Rragd, Rs1, Rsad2, Rsph1, Rsph4a, Rsph9, Rtl6, Rtl8c, Rtn4rl2, Rufy4, Rundc3a, Ryk, Ryr1, S100a11, S100a5, S100a8, S1pr3, Saa3, Saa4, Sack1f, Sardh, Sbsn, Scara3,
Scarf1, Scarna9, Scel, Scg2, Scgb1a1, Scgb3a1, Scimp, Scin, Scmh1, Scml4, Scn8a, Scnn1g, Scpppq1, Scrn1, Scrt2, Sdc3, Sdr39u1, Sebox, Sec24a, Sec31b, Selenbp1, Selenbp2, Selenon, Sema4b, Sema4f,
Sepsecs, Septin3, Septin8, Serinc2, Serinc4, Serpina3f, Serpina3g, Serpina3h, Serpinb10, Serpinb2, Serpinb6b, Spic, Serpinb7, Serpinb9b, Sertad4, Sertad4b, Sez6l2, Sfmbt1, Sfn, Sfrp2, Sp5, Sgk2, Sgpp1, Sh2d1b1, Sh2d5,
She, Shisa3, Shisa4, Shisal2a, Shroom1, SIGLEC5, Siglecg, Siglech, Sike1, Sim1, Sirpd, Six1, Sla2, Slain1, Slamf1, Slamf6, Slc10a6, Slc13a2, Slc13a3, Slc13a5, Slc14a1, Slc16a11, Slc16a14, Slc16a3, Slc18a2,
Slc19a3, Slc1a1, Slc22a12, Slc22a15, Slc23a1, Slc24a5, Slc25a13, Gda, Slc26a4, Slc26a7, Slc27a6, Slc30a2, Slc35b3, Slc35c1, Slc35d3, Slc35f2, Slc36a1os, Slc36a3, Slc37a4, Sat2, Slc38a7, Slc39a11, Slc39a14, Slc39a2, Slc43a1,
Slc47a1, Slc4a8, Slc52a3, Slc5a5, Slc60a2-ps1, Slc66a2, Slc67a1, Slc6a15, Slc6a17, Slc7a11, Slc7a4, Slc7a7, Slc9a2, Slc9b2, Slco5a1, Slfn1, Slfn4, Slit1, Slit2, Slpi, Smad1, Smad5, Smarce1, Smc1b, Smc5,
Smco3, Smim1, Smim20, Smim33, Smim43, Smim48, Smim5, Smox, Smpd3, Smpd5, Smpdl3a, Snai3, Snora28, Snora2b, Snora33, Snora41, Snora43, Snora44, Snora52, Snora61, Snora68, Snora69, Snord100, Snord16a, Snord1b,
Snord22, Snord35a, Snord52, Snord61, Snord73b, Snord87, Snord89, Snord95, Snord99, Snx10, Soat2, Sobp, Sowaha, Sox17, Sox7, Sp8, Sp9, Spaca6, Spag6, Spata13, Spata18, Spata3, Spata31g1, Spata32, Spats1,
Spdye4b, Specc1l, Spef1, Spink2, Spint1, Spint2, Spmap2l, Spmip11, Spmip4, Spmip7, Spn, Spns3, Spred3, Spsb4, Spta1, Sptb, Sptbn4, Srd5a2, Srpk3, Sstr4, St6gal1, St8sia6, Stac, Stag3, Stambpl1,
Stard13, Stat5a, Steap3, Steap4, Stfa3, Stimate, Sting1, Stk17b, Stk33, Stk35, Stk36, Stox1, Strip2, Strn4, Stx19, Stx3, Stxbp5l, Styxl2, Sulf2, Sult1a1, Sumo3, Sun3, Susd5, Svil, Syce1l,
Syce2, Syngr4, Syp, Syt17, Syt3, T2, Taar4, Tac1, Tacc2, Taf8, Tal1, Tap2, Tarm1, Tas1r1, Tbata, Tbc1d10c, Tbcel, Tbr1, Tbx2, Tbx20, Tcaim, Tceal7, Me1, Tcf15, Tcim,
Tdrd5, Tead1, Teddm1a, Tef, Tekt1, Tert, Tex14, Tex54, Tfcp2l1, Tfr2, Tgfb2, Tgfb3, Tgm1, Tgm5, Tha1, Thap3, Thbd, Thbs2, Thbs3, Thrsp, Thtpa, Tinagl1, Tirap, Tjap1, Tjp3,
Tle6, Tll2, Tlr1, Tlr11, Tlr12, Tlr5, Tm4sf5, Tmeff1, Tmem100, Tmem119, Tmem121, Tmem132a, Tmem145, Tmem150b, Tmem151a, Tmem163, Tmem200a, Tmem214, Tmem216, Tmem219, Tmem238, Tmem248, Tmem253, Tmem26, Tmem40,
Tmem44, Tmem45b, Tmem52, Tmem53, Tmem54, Tmem72, Tmem79, Tmem82, Tmem8b, Tmem91, Tmsb10, Tmt1b, Tnc, Tnfaip8l2, Tnfrsf18, Tnfrsf8, Tnfsf10, Tnfsf12, Tnfsf15, Tnfsf18, Tnfsf4, Tnip3, Top6bl, Tpbgl, Tpd52l1,
Tph1, Tpi1, Tpm1, Tpm3, Tpx2, Traf3ip2, Trex1, Trim2, Trim32, Trim36, Trim46, Trim69, Trim71, Trim9, Tro, Trpa1, Trpm4, Trpv2, Tshr, Tspan2, Tspan2os, Tspo2, Tssk6, Ttc16, Ttc34,
Ttc39b, Ttc39c, Ttc5, Ttl, Ttll8, Ttpal, Tuba8, Tubg2, Txndc15, Uba2, Ubap1l, Ube2q2, Ubxn11, Uchl4, Uckl1os, Ucp3, Uhrf1, Ulk3, Unc119, Unc13d, Ung, Upp1, Uqcc2, Ushbp1, Usp16,
Usp2, Usp21, Usp33, Usp49, Usp54, Vax2, Vipr1, Vnn3, Vps39, Vsig8, Vstm5, Vtcn1, Vwa1, Wdr17, Wdr31, Wdr41, Wdr47, Wdr54, Wfdc18, Whrn, Wls, Wnk4, Wnt10b, Wnt9a, Xcr1,
Xkr4, Xpnpep2, Xtbd1, Yap1, Ybx2, Ypel4, Zbp1, Zbtb18, Zbtb37, Zbtb4, Zbtb46, Zbtb8b, Zc3h7b, Zcchc3, Zcwpw1, Zfp11, Zfp114, Zfp133-ps, Zfp229, Zfp280d, Zfp286, Zfp454, Zfp459, Zfp503, Zfp575,
Zfp583, Zfp593, Zfp612, Zfp629, Zfp644, Zfp646, Zfp652, Zfp707, Zfp709, Zfp740, Zfp786, Zfp92, Zfp93, Zfp953, Zfyve27, Zg16, Zkscan2, Zkscan4, Zmym3, Zscan2, Zswim1, Zswim2, Zyg11a

Gene set: H3K4me1 bone marrow macrophage mm9
